TBC1D7 (Homo sapiens): relations recorded in curated interaction databases

TBC1D7 interacts with AKT1 (BioGRID) [PMID 30143532]; ALOX5 (IntAct/BioGRID) [PMID 32296183]; APP (BioGRID) [PMID 21832049]; ATG9A (BioGRID) [PMID 34369648]; BAG4 (IntAct/BioGRID) [PMID 27107012, 32296183]; BECN1 (IntAct/BioGRID) [PMID 20562859]; BLZF1 (IntAct/BioGRID) [PMID 25416956, 32296183]; CCNF (BioGRID) [PMID 36114006]; CLEC16A (BioGRID) [PMID 36538041]; CPVL (BioGRID) [PMID 28561026]; DNAAF10 (BioGRID) [PMID 28561026]; DYRK1A (BioGRID) [PMID 28561026, 30773093]; FBXW11 (BioGRID) [PMID 30143532]; GABARAPL1 (BioGRID) [PMID 22354992]; HOOK1 (IntAct/BioGRID) [PMID 25416956, 31515488, 32296183]; IKBKG (IntAct/BioGRID) [PMID 20098747]; INCA1 (IntAct/BioGRID) [PMID 32296183]; KEAP1 (IntAct/BioGRID) [PMID 32296183]; KIF27 (IntAct/BioGRID) [PMID 26186194, 28514442, 33961781]; KIF2C (IntAct/BioGRID) [PMID 26496610]; KRT19 (IntAct/BioGRID) [PMID 25416956, 31515488, 32296183]; KRT35 (IntAct/BioGRID) [PMID 32296183]; LAMTOR1 (BioGRID) [PMID 28561026]; LDOC1 (IntAct/BioGRID) [PMID 25416956, 32296183]; LNX2 (IntAct/BioGRID) [PMID 27107012].
TBC1D7 interacts with LZTS1 (IntAct/BioGRID) [PMID 32296183]; LZTS2 (IntAct/BioGRID) [PMID 25416956]; MAP1LC3A (BioGRID) [PMID 22354992]; MIPOL1 (IntAct/BioGRID) [PMID 32296183]; MMADHC (IntAct/BioGRID) [PMID 32296183]; MMS19 (BioGRID) [PMID 33961781]; MZT1 (IntAct/BioGRID) [PMID 26496610]; NEDD4 (BioGRID) [PMID 19953087]; NEDD4L (BioGRID) [PMID 19953087]; PHLPP1 (BioGRID) [PMID 30143532]; PICK1 (IntAct/BioGRID) [PMID 32296183]; PIH1D1 (BioGRID) [PMID 28515276]; RPGRIP1 (IntAct/BioGRID) [PMID 25416956]; RRAGA (BioGRID) [PMID 28561026]; RRAGC (BioGRID) [PMID 28561026]; RUVBL2 (BioGRID) [PMID 28561026]; SH3GLB2 (IntAct/BioGRID) [PMID 32296183]; SHMT2 (BioGRID) [PMID 22658674]; SSNA1 (IntAct/BioGRID) [PMID 25416956, 31515488, 32296183]; TNIP2 (BioGRID) [PMID 27609421]; TRAF4 (IntAct/BioGRID) [PMID 25416956, 27107012, 31515488, 32296183]; TRIM62 (IntAct/BioGRID) [PMID 32296183]; TSC1 (IntAct/BioGRID/HPRD) [PMID 17658474, 26186194, 28514442, 28561026, 33961781]; TSC2 (IntAct/BioGRID/HPRD) [PMID 17658474, 26186194, 28514442, 28561026, 33961781]; URI1 (BioGRID) [PMID 28561026].
TBC1D7 interacts with XPA (IntAct/BioGRID) [PMID 32296183]; YWHAB (BioGRID) [PMID 35271311]; YWHAE (IntAct/BioGRID) [PMID 31980649, 35271311]; YWHAG (BioGRID) [PMID 35271311]; YWHAH (IntAct/BioGRID) [PMID 28514442, 33961781]; YWHAZ (BioGRID) [PMID 30143532, 35271311].
TBC1D7 is in a complex with TSC1 (IntAct/CORUM) [PMID 14681455, 22795129, 24529379, 24714658, 33436626]; TSC2 (IntAct/CORUM) [PMID 14681455, 22795129, 24529379, 24714658, 33436626].